# biofilm formation: normal

Organism: Candida albicans SC5314
Source: Candida Genome Database phenotype annotations

The ability to form a layer on solid surfaces with or without other microorganisms.

Genes whose perturbation gives this phenotype (114):
- ADA2 (chromatin-binding transcription regulator): null, homozygous diploid, systematic mutation set PMID:15964282
- AGE3 (Age3p): null, homozygous diploid, systematic mutation set PMID:15964282
- ALP1 (Alp1p): null, homozygous diploid, classical genetics PMID:21414038
- ALS1 (adhesin factor ALS1): null, homozygous diploid, classical genetics PMID:18683080
- ALS3 (adhesin ALS3): null, homozygous diploid, classical genetics, mutant retains synergism with S. mutans in dual biofilm formation PMID:37374893
- ARG81 (Arg81p): null, homozygous diploid, systematic mutation set PMID:15964282
- BAS1 (Myb-related transcription factor BAS1): null, homozygous diploid, systematic mutation set PMID:15964282
- BCR1 (transcription factor BCR1): null, heterozygous diploid, classical genetics, heterozygous null mutant reconstituted by transformation of the homozygous null with the wild-type g PMID:15964282
- CAALFM_C104510WA (uncharacterized protein): null, homozygous diploid, systematic mutation set PMID:15964282
- CAALFM_C104560WA (ubiquitin-protein ligase): null, homozygous diploid, systematic mutation set PMID:15964282
- CAALFM_C109320CA (uncharacterized protein): null, homozygous diploid, classical genetics PMID:21414038
- CAALFM_C201870CA (uncharacterized protein): null, homozygous diploid, systematic mutation set PMID:15964282
- CAALFM_C202420CA (tRNA dihydrouridine synthase): null, homozygous diploid, systematic mutation set PMID:15964282
- CAALFM_C202630WA (uncharacterized protein): null, homozygous diploid, systematic mutation set PMID:15964282
- CAALFM_C206630CA (uncharacterized protein): null, homozygous diploid, classical genetics PMID:37913825
- CAALFM_C207040WA (uncharacterized protein): null, homozygous diploid, systematic mutation set PMID:15964282
- CAALFM_C301220WA (uncharacterized protein): null, homozygous diploid, systematic mutation set PMID:15964282
- CAALFM_C301540WA (uncharacterized protein): null, homozygous diploid, classical genetics PMID:21414038
- CAALFM_C306560WA (glucose-induced degradation complex subunit): null, homozygous diploid, classical genetics PMID:21414038
- CAALFM_C403160CA (uncharacterized protein): null, homozygous diploid, systematic mutation set PMID:15964282
- CAALFM_C404510WA (transcription factor TFIIIC subunit): null, homozygous diploid, systematic mutation set PMID:15964282
- CAALFM_C407150WA (uncharacterized protein): null, homozygous diploid, systematic mutation set PMID:15964282
- CAALFM_C504410CA (uncharacterized protein): null, homozygous diploid, systematic mutation set PMID:15964282
- CAALFM_C600180CA (uncharacterized protein): null, homozygous diploid, systematic mutation set PMID:15964282
- CAALFM_C602420WA (phosphatidylglycerol phospholipase): null, homozygous diploid, classical genetics PMID:21414038
- CAALFM_C602560WA (uncharacterized protein): null, homozygous diploid, classical genetics PMID:21414038
- CAALFM_CR02120CA (uncharacterized protein): null, homozygous diploid, systematic mutation set PMID:15964282
- CAALFM_CR02510WA (uncharacterized protein): null, homozygous diploid, systematic mutation set PMID:15964282
- CAALFM_CR03310CA (uncharacterized protein): null, homozygous diploid, systematic mutation set PMID:15964282
- CAALFM_CR09330CA (uncharacterized protein): null, homozygous diploid, classical genetics PMID:21414038
- CAP1 (DNA-binding transcription factor): null, homozygous diploid, systematic mutation set PMID:15964282
- CAS1 (ATP-dependent DNA helicase): null, homozygous diploid, systematic mutation set PMID:15964282
- CAS4 (Cas4p): null, homozygous diploid, systematic mutation set PMID:15964282
- CAS5 (Cas5p): null, homozygous diploid, systematic mutation set PMID:15964282
- CNB1 (calcineurin regulatory subunit B): null, homozygous diploid, classical genetics PMID:18180354
- CPH1 (homeodomain family transcription factor): null, homozygous diploid, systematic mutation set PMID:15964282
- CPH2 (Cph2p): null, homozygous diploid, systematic mutation set PMID:15964282
- CRZ1 (DNA-binding transcription factor): null, homozygous diploid, systematic mutation set PMID:15964282; null, homozygous diploid, classical genetics PMID:18180354
- CRZ2 (Crz2p): null, homozygous diploid, systematic mutation set PMID:15964282
- CTA26 (Cta26p): overexpression, homozygous diploid, classical genetics, expression of TLO2 restores wild-type biofilm formation to the tlo null mutant PMID:38048294
- CZF1 (Zn(II)2Cys6 transcription factor CZRF1): null, homozygous diploid, systematic mutation set PMID:15964282
- ERG25 (methylsterol monooxygenase): null, homozygous diploid, classical genetics PMID:38739655
- FCR1 (Fcr1p): null, homozygous diploid, systematic mutation set PMID:15964282
- FCR3 (Fcr3p): null, homozygous diploid, systematic mutation set PMID:15964282
- FGR15 (Fgr15p): null, homozygous diploid, systematic mutation set PMID:15964282
- FGR17 (Fgr17p): null, homozygous diploid, systematic mutation set PMID:15964282
- FGR27 (Fgr27p): null, homozygous diploid, systematic mutation set PMID:15964282
- FRE10 (Fre10p): null, homozygous diploid, classical genetics PMID:21414038
- GAL4 (galactose-responsive transcription factor): null, homozygous diploid, systematic mutation set PMID:15964282
- GCN4 (amino acid starvation-responsive transcription factor): null, homozygous diploid, systematic mutation set PMID:15964282
- HIR1 (Hir1p): null, homozygous diploid, classical genetics, polystyrene plates for 48 h in YPDU at 30 deg, normal biofilm initiation on solid surface PMID:36855815
- HIR2: null, homozygous diploid, classical genetics, polystyrene plates for 48 h in YPDU at 30 deg, normal biofilm initiation on solid surface PMID:36855815
- HIR3: null, homozygous diploid, classical genetics, polystyrene plates for 48 h in YPDU at 30 deg, normal biofilm initiation on solid surface PMID:36855815
- HPC2 (Hpc2p): null, homozygous diploid, classical genetics, polystyrene plates for 48 h in YPDU at 30 deg, normal biofilm initiation on solid surface PMID:36855815
- HXT5 (Hxt5p): null, homozygous diploid, classical genetics PMID:21414038
- ILS1 (isoleucine--tRNA ligase): repressible, homozygous diploid, classical genetics, repressing conditions (doxycycline), biofilm-inducing RPMI-M PMID:31235750
- JJJ1: null, homozygous diploid, systematic mutation set PMID:15964282
- KCS1 (inositol polyphosphate kinase): null, homozygous diploid, systematic mutation set PMID:15964282
- LYS14 (Lys14p): null, homozygous diploid, systematic mutation set PMID:15964282
- LYS142 (Lys142p): null, homozygous diploid, systematic mutation set PMID:15964282
- LYS143 (Lys143p): null, homozygous diploid, systematic mutation set PMID:15964282
- LYS144 (Lys144p): null, homozygous diploid, systematic mutation set PMID:15964282
- MCM1 (transcription factor): null, homozygous diploid, systematic mutation set PMID:15964282
- MDM34 (ERMES complex subunit): null, homozygous diploid, systematic mutation set PMID:15964282
- MET3 (sulfate adenylyltransferase): null, homozygous diploid, classical genetics PMID:21414038
- MET32: null, homozygous diploid, systematic mutation set PMID:15964282
- MIG1 (transcription factor): null, homozygous diploid, systematic mutation set PMID:15964282
- MIG2: null, homozygous diploid, systematic mutation set PMID:15964282
- MRR2 (Mrr2p): null, homozygous diploid, systematic mutation set PMID:15964282
- MSN4 (stress-responsive transcriptional activator): null, homozygous diploid, systematic mutation set PMID:15964282
- NRG1 (Nrg1p): null, homozygous diploid, systematic mutation set PMID:15964282
- OFI1 (Ofi1p): null, homozygous diploid, systematic mutation set PMID:15964282
- PAL1: null, homozygous diploid, classical genetics PMID:37998902
- PGA59 (Pga59p): null, homozygous diploid, classical genetics PMID:19383685
- PGA62 (Pga62p): null, homozygous diploid, classical genetics PMID:19383685
- PMT5 (putative dolichyl-phosphate-mannose--protein mannosyltransferase): null, homozygous diploid, classical genetics PMID:17005840
- PPP1: null, homozygous diploid, classical genetics PMID:41218072
- PPR1 (Ppr1p): null, homozygous diploid, systematic mutation set PMID:15964282
- PTC8 (Ptc8p): null, homozygous diploid, classical genetics PMID:21414038
- PZF1 (Pzf1p): null, homozygous diploid, systematic mutation set PMID:15964282
- RAD18 (E3 ubiquitin-protein ligase): null, homozygous diploid, classical genetics PMID:39573927; null, homozygous diploid, systematic mutation set PMID:15964282
- RIM101 (alkaline-responsive transcriptional regulator): null, homozygous diploid, systematic mutation set PMID:15964282
- RME1 (Rme1p): null, homozygous diploid, classical genetics, same result in all strains tested PMID:39745385; null, homozygous diploid, classical genetics PMID:39745385
- RTG3 (Rtg3p): null, homozygous diploid, systematic mutation set PMID:15964282
- SEF1 (Sef1p): null, homozygous diploid, systematic mutation set PMID:15964282
- SIP5 (Sip5p): null, homozygous diploid, systematic mutation set PMID:15964282
- STB5 (Stb5p): null, homozygous diploid, systematic mutation set PMID:15964282
- STP4 (Stp4p): null, homozygous diploid, systematic mutation set PMID:15964282
- TAF14 (TATA-binding protein-associated factor): null, homozygous diploid, systematic mutation set PMID:15964282
- TEC1 (transcription factor TEC1): null, heterozygous diploid, classical genetics, heterozygous null mutant reconstituted by transformation of the homozygous null with the wild-type g PMID:15964282
- THI20 (trifunctional hydroxymethylpyrimidine kinase/phosphomethylpyrimidine kinase/thiaminase): null, homozygous diploid, systematic mutation set PMID:15964282
- TRY4 (Try4p): null, homozygous diploid, systematic mutation set PMID:15964282
- UGA3 (Uga3p): null, homozygous diploid, systematic mutation set PMID:15964282
- UGA33 (Uga33p): null, homozygous diploid, systematic mutation set PMID:15964282
- UME7 (DNA-binding transcriptional regulator): null, homozygous diploid, systematic mutation set PMID:15964282
- YWP1 (Ywp1p): null, homozygous diploid, classical genetics PMID:21414038
- ZCF10 (Zcf10p): null, homozygous diploid, systematic mutation set PMID:15964282
- ZCF14 (Zcf14p): null, homozygous diploid, systematic mutation set PMID:15964282
- ZCF15 (Zcf15p): null, homozygous diploid, classical genetics PMID:38905306
- ZCF17 (Zcf17p): null, homozygous diploid, systematic mutation set PMID:15964282
- ZCF18 (Zcf18p): null, homozygous diploid, systematic mutation set PMID:15964282
- ZCF2 (Zcf2p): null, homozygous diploid, systematic mutation set PMID:15964282
- ZCF25 (Zcf25p): null, homozygous diploid, systematic mutation set PMID:15964282
- ZCF26 (Zcf26p): null, homozygous diploid, systematic mutation set PMID:15964282
- ZCF28 (Zcf28p): null, homozygous diploid, systematic mutation set PMID:15964282
- ZCF38 (Zcf38p): null, homozygous diploid, systematic mutation set PMID:15964282
- ZCF39 (Zcf39p): null, homozygous diploid, systematic mutation set PMID:15964282
- ZCF5 (Zcf5p): null, homozygous diploid, systematic mutation set PMID:15964282
- ZCF6 (Zcf6p): null, homozygous diploid, systematic mutation set PMID:15964282
- ZFU2 (Zfu2p): null, homozygous diploid, systematic mutation set PMID:15964282
- ZMS1: null, homozygous diploid, systematic mutation set PMID:15964282
- ZNC1 (Znc1p): null, homozygous diploid, systematic mutation set PMID:15964282
- ZPR1 (zinc finger-containing protein): null, homozygous diploid, systematic mutation set PMID:15964282
- ZSF1 (Zsf1p): null, homozygous diploid, classical genetics PMID:25524641
